# Phacomatosis fourth

Organism: Homo sapiens
Source: Enrichr library Rare Diseases AutoRIF ARCHS4 Predictions
Set type: genes associated with a disease
Resource: https://amp.pharm.mssm.edu/geneshot/

Genes (200):
CYP2D6 PRRC2A SLCO1B1 APOA5 INTS1 POGZ KDM5C ORM1 C8A HPX PKD1P1 GOLGA3 CNOT1 MCM3AP C1S ZDHHC5 EFCAB14 TGOLN2 HEATR1 TRIO H6PD CFHR2 STRN NUMA1 F9
UROC1 TPCN1 BLTP1 MLLT6 HERC2P2 ITIH4 ECPAS TAOK2 SEC16B AFM GCN1 SHMT1 SEC16A NUP205 CYP4A22 TASOR2 MTND4P20 BLTP2 RALGAPB BIRC6 C9 KMT2C TBC1D2B CTNND1 HPR
ZNF592 ATRN SRCAP SUPT6H INTS3 PARP4 DMXL1 ZC3H11A AGXT HAO1 HERC1 AOX1 ECHDC2 ADAR EIF4G1 VPS13D CEP350 FGB TMEM63A TDO2 OGT MED13L FAM120A ACOX1 CYP2C9
UGT2B7 DYNC1H1 RREB1 MAT1A TRAPPC10 ACSM5 NFIC PLG ESYT2 DDX17 CDC42BPA NR2C2 PHRF1 EXOC7 CDC42BPB ZFYVE26 HDLBP PRKDC TNKS2 ITIH1 GC ATR SLK MACF1 HECTD1
HTT MED13 SMG5 ARHGAP35 MDN1 PCNT NSD1 ANGPTL3 ICE1 RANBP2 HERC2 KDM3B USP24 UGGT1 ANKRD17 TEP1 MYO15B AFF4 UBR4 NUP98 SRRM2 RNF169 UHMK1 GLYAT CFHR4
OSBP ADH4 SLC25A47 CPB2 GLS LMTK2 USP34 CYP2E1 GYS2 CYP2C8 SP1 CFH PCK1 ACIN1 PPIP5K1 SLC38A4 PRPF8 RP11-958N24.1 RP5-966M1.6 TMEM176B C3P1 EFR3A MBL2 C4BPA RP11-1212A22.1
ARHGEF11 PDS5A CIC PKD1P6 TACC1 TNS2 TRIP12 DPYS HECTD4 SBF1 ZFP91 DIDO1 LRPPRC APOF PTPN11 PPP6R3 SMG1 SLC2A2 MPRIP HSD17B6 TJP1 HNRNPU NR1I2 SPG11 ZSWIM8
LARP4B TRRAP NCOR2 ADH1A NOP9 TCF20 WNK1 SPTBN1 VPS13C PCNX1 ARFGEF2 CYP4F2 EIF4B A1CF AKR1C4 ERBIN CLTC SLC22A1 C6 CFHR5 CYP4A11 C8B KDM2A HUWE1 LARP1
